Set: CD7
Organism: Homo sapiens
Source: Harmonizome dataset MSigDB Cancer Gene Co-expression Modules
Set type: co-expressed gene
Association: gene-gene associations by co-expression of genes across collections of microarray samples
Measurement: gene expression by microarray or RNA-seq
CD7 molecule. This gene encodes a transmembrane protein which is a member of the immunoglobulin superfamily. This protein is found on thymocytes and mature T cells. It plays an essential role in T-cell interactions and also in T-cell/B-cell interaction during early lymphoid development. [provided by RefSeq, Jul 2008] (NCBI Entrez Gene Database, 924)
Link: http://www.broadinstitute.org/gsea/msigdb/cards/GNF2_CD7

Genes (40):
ABHD17A, ARL4C, BTN3A3, CCL4, CD160, CD247, CD7, CD96, CST7, CTSW, GIMAP6, GNLY, GZMA, GZMH, GZMM, IL18RAP, IL2RB, ITGAL, KIR2DS2, KLRB1, KLRC3, KLRD1, KLRF1, KLRK1, MYOM2,
NKG7, NPRL2, PLAAT4, PRF1, PRKCH, PTGDR, PTGER2, PTPN4, RORA, RUNX3, SUN2, TBX21, TRD, XCL2, ZAP70
